# development of primary female sexual characteristics

Organism: Danio rerio
Source: Gene Ontology annotations
Aspect: biological process
Evidence codes: ISS sequence or structural similarity

The process whose specific outcome is the progression of the primary female sexual characteristics over time, from their formation to the mature structure. The primary female sexual characteristics are the ovaries, and they develop in response to sex hormone secretion.

Genes annotated directly (1):
- lhfpl2a (LHFPL tetraspan subfamily member 2a): involved in, ISS

Further genes annotated to more specific terms (7):
- pla2g4aa (phospholipase A2, group IVAa (cytosolic, calcium-dependent))
- lhb (luteinizing hormone subunit beta)
- cyp19a1a (cytochrome P450 family 19 subfamily A member 1a)
- cyp19a1b (cytochrome P450 family 19 subfamily A member 1b)
- ythdf2 (YTH N6-methyladenosine RNA binding protein F2)
- fshb (follicle stimulating hormone subunit beta)
- brca2 (BRCA2 DNA repair associated)

Identifier: GO:0046545
Parent terms: is a development of primary sexual characteristics; part of female sex differentiation
Child terms with annotated genes: female gonad development (7)
